RP11-138J23.1
Homo sapiens, miEAA, NPInter mature

microRNAs (4):
hsa-miR-199b-5p, hsa-miR-374a-3p, hsa-miR-374b-3p, hsa-miR-410-3p
